# lowered ear position

Organism: Mus musculus (genes given as human orthologs)
Source: Harmonizome dataset MPO Gene-Phenotype Associations
Set type: phenotype
Association: gene-phenotype associations from phenotyping studies of knockout mice
Measurement: association by various assays depending on phenotype

outer ears are situated below the normal location often giving the perception of protruding from the head (Mammalian Phenotype Ontology, MP_0000024)

Genes (16):
- BMP5 (bone morphogenetic protein 5)
- FGFR1 (fibroblast growth factor receptor 1)
- HIC1 (HIC ZBTB transcriptional repressor 1)
- HMX1 (H6 family homeobox 1)
- HTT (huntingtin)
- NCOA3 (nuclear receptor coactivator 3)
- NDST1 (N-deacetylase and N-sulfotransferase 1)
- PAX6 (paired box 6)
- PRRX1 (paired related homeobox 1)
- SF3B2 (splicing factor 3b subunit 2)
- TBX1 (T-box transcription factor 1)
- TCF15 (transcription factor 15)
- TCOF1 (treacle ribosome biogenesis factor 1)
- TWIST2 (twist family bHLH transcription factor 2)
- TWSG1 (twisted gastrulation BMP signaling modulator 1)
- ZIC3 (Zic family zinc finger 3)

Link: http://www.informatics.jax.org/searches/Phat.cgi?id=MP:0000024
